Set: condition
Species: Homo sapiens
Database: Harmonizome dataset GeneRIF Biological Term Annotations
Set type: biological term
Association: gene-biological term associations from literature-supported statements describing functions of genes
Measurement: association by literature curation

Genes (305):
LMNB1, FGF4, MYOC, HSP90AA2P, MGAT4A, EPOR, TGM2, NAMPT, ENHO, IFNG, TNF, CD36, BCL2, CFHR5, EGFR, LILRB1, GNRH1, PTEN, GHRL, SF3B1, HSPA5, DEFB103B, PROC, AGT, G6PD,
LPA, S100B, MAPK1, NPPC, LIF, DPP6, CBL, IL36RN, IGF2, IDUA, NOS3, EDN1, PCNT, VLDLR, KCNMB1, ATP1A2, CDK5R1, THBS2, ACE, APOE, MEN1, TP53, PTPN11, NKX2-1, BLVRA,
SPATA16, HMOX1, GPX3, GCK, KITLG, BCL2L1, CTNNB1, FGA, BRCA1, PLS3, HSD11B1, AIP, WT1, CCL3, POU1F1, USP1, PRDX2, SLC22A11, ANXA5, PROZ, AMY1A, HTRA2, ABCB6, L1CAM, XBP1,
GAPDH, GBA1, SUOX, IGFBP7, IL6, NFE2L2, EBI3, LHX2, TRPV1, FTMT, RHOA, SURF1, ABCA4, TTR, WDR62, EPHX2, BCHE, IL27, USP14, SNCA, MIR155, RELA, IL18, CFH, DRD2,
POPDC1, RPGR, TMEM231, SERPINE1, ACADS, MAP2K2, MMP9, KCNH2, ELAVL1, VEGFA, TRAF6, TGFB1, F5, AQP4, IDH2, HSF1, NUCB2, GALC, CYP2E1, GAD1, COL3A1, CYP1B1, MIR376C, NOS2, TH,
KEAP1, COMT, RBP4, ORAI1, NOD2, INS, KIT, IL15, HPGD, ESR1, TLR9, CHGA, COL1A1, BIRC5, LGALS1, TNNI3, STUB1, MME, TBX21, RPA1, GNRHR, CXCL8, ANGPT1, UCN, RET,
LEPR, ATM, MAPT, GSTM1, VWF, HIPK2, IL10, SOX9, AMBRA1, EFHC1, HSPA8, RAB40AL, CYP3A4, F8, IGF1, NFKB1, DRD1, CDKL5, AHSG, CEACAM5, CYP11A1, SLC6A8, MMP2, ENO2, G6PC3,
POT1, RUVBL1, SELE, CFTR, RGS2, LOXL1, HESX1, CRP, WASL, TLR4, PPARGC1A, LPIN2, CGB3, SMAD4, CDA, SLC6A4, TUBB3, MICA, LEP, HIF1A, CAV1, PON1, MKI67, PPP1R3C, SLURP1,
MMP1, THSD7A, SMS, EBAG9, TRPM7, CCN4, SP1, HTT, MTHFR, MTOR, IL1RN, IL4, TP63, TYROBP, AHR, MAZ, CCN2, CDKN1B, SLC23A2, TLR2, SLC25A4, SOD1, KCNMA1, HAMP, APEX1,
CLU, PIK3CG, SPAST, BTD, SPG11, HNRNPD, IL11, FLG, PRPH2, SNAI1, GCG, GK, VIM, MAPK3, CACNA1A, TACR1, PHKA1, MMP3, ADRB3, GSTT1, NFAT5, HLA-B, HMGB1, CSTB, APP,
CRYBB2, CD163, PRKN, MDH2, GLI3, KCNA2, IL22, ICAM1, MPZ, NPPB, AR, MAG, ZEB2, CRHBP, EPAS1, FTL, FCGR3A, HOGA1, DDIT3, OPRM1, HSPA1B, HMOX2, GSTP1, MYO18A, PLA2R1,
PDK2, PRKAA1, HSD17B3, B3GLCT, H19, BDNF, SLC4A1, GJA1, LCN2, BRCA2, PSMD9, DEFB4A, ABL1, EP300, LTA, GPX1, UBE3A, MAP2K1, GHR, EIF2AK1, DEFB1, F9, NOTCH3, SLC5A5, NDE1,
ATP7B, SLC23A1, ADIPOQ, STEAP3, NT5E
